Gene list: MP_WAVED_HAIR
Species: Mus musculus
Database: MSigDB 2026.2.Mm, Mammalian Phenotype Ontology
Description: hair or fur having undulations or a sinusoidal shape
Exact source: MP:0000410

Members (20):
- Adam17 (a disintegrin and metallopeptidase domain 17)
- Atp7a (ATPase, copper transporting, alpha polypeptide)
- Egfr (epidermal growth factor receptor)
- Ets2 (Ets proto-oncogene 2, transcription factor)
- Fam83g
- Foxe1 (forkhead box E1)
- Gata3 (GATA binding protein 3)
- Krt10 (keratin 10)
- Krt25 (keratin 25)
- Krt27 (keratin 27)
- Krt71 (keratin 71)
- Liph (lipase H)
- Lrrc8a (leucine rich repeat containing 8A VRAC subunit A)
- Ophn1 (oligophrenin 1)
- Ppp1r13l (protein phosphatase 1, regulatory subunit 13 like)
- Sgk3 (serum/glucocorticoid regulated kinase 3)
- Tgfa (transforming growth factor alpha)
- Tgm3 (transglutaminase 3, E polypeptide)
- Trpv3 (transient receptor potential cation channel, subfamily V, member 3)
- Tuft1 (tuftelin 1)
